Organism: Arabidopsis thaliana
Source: Gene Ontology annotations
Aspect: biological process
Evidence codes: IBA biological aspect of ancestor; IDA direct assay; IEA electronic annotation

Genes annotated directly (16):
- ADF1 (actin depolymerizing factor 1): acts upstream of or within, IDA PMID:21570971; IDA PMID:28123105 | involved in, IEA; IBA
- ADF10 (actin depolymerizing factor 10): acts upstream of or within, IDA PMID:28123105; IDA PMID:29061882 | involved in, IEA; IBA
- ADF11 (actin depolymerizing factor 11): acts upstream of or within, IDA PMID:28123105 | involved in, IEA; IBA
- ADF2 (actin depolymerizing factor 2): acts upstream of or within, IDA PMID:28123105 | involved in, IEA; IBA
- ADF3 (actin depolymerizing factor 3): acts upstream of or within, IDA PMID:28123105 | involved in, IEA; IBA
- ADF4 (actin depolymerizing factor 4): acts upstream of or within, IDA PMID:28123105 | involved in, IEA; IBA
- ADF5 (actin depolymerizing factor 5): involved in, IEA; IBA
- ADF6 (actin depolymerizing factor 6): acts upstream of or within, IDA PMID:28123105 | involved in, IEA; IBA
- ADF7 (actin depolymerizing factor 7): acts upstream of or within, IDA PMID:28123105 | involved in, IEA; IBA
- ADF8 (actin depolymerizing factor 8): acts upstream of or within, IDA PMID:28123105 | involved in, IEA; IBA
- ADF9 (actin depolymerizing factor 9): involved in, IEA; IBA
- AT2G01330 (nucleotide binding protein): involved in, IDA PMID:12417710; IBA
- AT3G18060 (transducin family protein / WD-40 repeat family protein): involved in, IBA
- AT3G45990 (Cofilin/tropomyosin-type actin-binding protein family): involved in, IEA; IBA
- VLN4 (villin 4): acts upstream of or within, IDA PMID:21275995 | involved in, IBA
- VLN5: involved in, IBA

Shown not to apply (1):
- VLN1 (villin-like 1): involved in, IDA PMID:15659626

GO term: actin filament depolymerization
Disassembly of actin filaments by the removal of actin monomers from a filament.
Identifier: GO:0030042
Synonyms: actin depolymerization
Parent terms: is a actin polymerization or depolymerization; is a protein depolymerization
